InterPro Predicted Protein Domain Annotations
Organism: Homo sapiens
Source: Harmonizome
Protein domains predicted for gene products based on sequence similarity to known domain signatures

Protein of unknown function DUF776: OSER1
Cholinesterase: ACHE, BCHE
PPP domain: PPEF1, PPEF2, PPP5C, PPP5D1P
DNA (cytosine-5)-methyltransferase 1, metazoa: DNMT1
CC chemokine receptor 9: CCR9
Speriolin: SPATC1, SPATC1L
Androgen receptor: AR
Fas receptor: FAS
Protein of unknown function DUF3028: FOCAD
Tautomerase/MIF superfamily: DDTL, MIF
Protein of unknown function DUF1232: RNF170
Protein of unknown function DUF4539: HROB
Dynamin GTPase effector: DNM1, DNM1L, DNM2, DNM3, MX1, MX2
Dipeptidase 2: DPEP2
Shoulder domain: MVP
Domain of unknown function DUF4596: FLJ22184, BTBD8
Pheromone shutdown, TraB: TRABD, TRABD2A, TRABD2B
Exostosin-2: EXT2
Auxin efflux carrier: GPR155
UbiE/COQ5 methyltransferase: COQ5
Neuropeptide S receptor: NPSR1
Plakophilin-4: PKP4
P2X5 purinoceptor: P2RX5
Leucine zipper, Myc: MYC
Beta-catenin: CTNNB1, JUP
Pinin/SDK/MemA protein: PNN
Tetratricopeptide TPR-4: TTC32
Peptidase S1A, TMPRSS13: TMPRSS13
Cartilage acidic protein 1: CRTAC1
Neuromedin B receptor: NMBR
